# Secondary motor area, layer 1

Organism: Mus musculus (genes given as human orthologs)
Source: Harmonizome dataset Allen Brain Atlas Adult Mouse Brain Tissue Gene Expression Profiles
Set type: tissue
Association: gene-tissue associations by differential expression of gene across tissues
Measurement: gene expression by in situ hybridization

High expression (1241):
ATL2, CTDP1, CCT5, ROCK1, CASC3, GNL2, FRS2, TRIM2, OR4E2, AP2A2, DYNC1H1, ZGPAT, MAP3K12, DNAJA2, ATP8B2, HSPBP1, IMP3, ADAM15, WDR48, FANCD2OS, CXorf65, ATRX, TGFBR3, R3HDM4, SRM,
ATG9A, SLC61A1, AQP2, CCDC71L, KAT2A, TNFRSF11A, NAT8, PACS1, COX18, NEU1, TAF15, OLFM2, TRAPPC11, SYTL2, USP7, POLDIP2, TTLL11, CYB5D1, FKBP15, CAP1, LYRM1, IFRD1, ARNT2, OSTM1, EPOR,
BLVRB, FBXL14, PCSK2, UBE4B, SEC11A, CYRIB, CAPN5, SPTAN1, BOD1, GOLGA2, NDUFA8, SRSF6, SOX15, MTMR3, RBM34, PSMC3, FSCN1, ACTR1A, KCNV1, GNL1, CTTNBP2NL, LRRC59, FAM216A, RNF8, DDRGK1,
DBR1, DHX16, TTC13, TADA1, DNASE1L2, MAP3K10, SHANK2, TES, CDK10, MRPS34, DYM, SRPK2, RPE, ARPC2, SFXN3, TMEM38A, EP300, ATP6V1B2, EIF3C, WFDC8, FAM131B, SEC61A1, APLP2, YEATS4, GATAD2B,
HTATIP2, NGRN, CEBPE, ACSM3, PPRC1, SLCO6A1, SPAG7, VPS45, RBM7, BMF, RBM5, CSTF3, SPECC1L, CTNND2, PREX1, PLA2G4E, HNRNPU, METTL3, RNF4, DNAJC6, SNX3, KCNG2, TBL1XR1, MIDN, MRPL48,
CHIT1, VPS26C, MYSM1, EIF2B1, SSB, CASTOR2, NAIF1, POLB, BSDC1, DDIT3, MYL2, RALGAPA1, PADI4, YTHDF1, ZNF32, NOCT, LRRC4C, TOM1, CHD5, SLC4A10, PDCD4, OCSTAMP, SLC25A14, IPO5, RNF103,
RAB11FIP2, SH2D3C, STAM, NDRG3, SPRY2, SYNGR2, DTWD1, ABI1, ZNF239, CERS4, EPYC, VCP, ST6GAL2, SGSM3, PSMB10, RAB20, NUP85, CKAP5, REG1A, SNRNP48, MMRN1, EXTL1, CDC26, DNAJC14, FPGT,
TXN2, DNM2, ABHD14A, CHRM3, LACTB2, PCLO, ALG1, SUSD4, CAMSAP2, OTUD4, CXCL17, UBE2B, TMEM121, MYO9A, CSGALNACT1, STARD3, FOXK1, GALC, TARDBP, SPIN1, ZWINT, CCDC92, CDC42SE2, TFAM, SNW1,
LPCAT1, CHD1L, PIK3C2G, NUBP2, ARHGAP32, PHAX, SHBG, NCDN, ECHDC2, CUX2, MRAS, OBP2B, KIFAP3, DPP3, ASIC4, ATXN7L3, EIF2S2, ZFP91, UTP4, RELCH, KCNH3, UBE2G1, SMARCC1, STARD8, DDOST,
GABRA1, HKDC1, IGSF8, EMC2, AOC3, TMEM109, CHD1, PRDM15, HEG1, MRPS17, RPS6KA3, UEVLD, CNOT10, HIGD1C, ARFIP2, RPAP3, NECTIN2, DACT2, KDM5C, EMC4, ADAP1, MAPK4, UBR3, ATP6V0A2, MYF5,
MORC1, CYP24A1, MATK, UNC45A, RRAGD, TESK1, PAK1, MAN1C1, WEE1, YIPF1, RNF169, XAB2, B3GNT1, NSD3, UXS1, NDUFAF3, CLIP1, WDR47, JPH2, SOAT2, STAU2, HPGDS, KLHL38, POLR2D, C1QC,
MKRN3, RANBP3, ACTR10, C12orf57, MFAP1, BEGAIN, RBP2, PIWIL2, SPRED2, POLR2G, SUPV3L1, SH3PXD2A, INSM2, TPI1, CHKA, DNAJC21, BRWD3, DGKI, OPN1SW, DCTN3, F2RL1, FXYD7, FAM81B, CD3G, SHISA5,
DLGAP3, SAFB, GADD45A, RAB12, MED25, RILPL2, RAB6A, PPM1K, GNAQ, DUSP18, BNIP5, TLNRD1, CABIN1, CARF, CARMIL2, AFG2A, TRIM11, LUC7L2, PPIC, PRKCSH, FOXD4, CYB5R4, LAMP5, HSPA2, NUDT16L1,
RAB1A, DLGAP2, GRAMD1B, CELSR2, RNF146, MCTS1, MAFF, DENND4A, RSPH4A, F13B, KALRN, CELF3, MYO18A, EQTN, PDAP1, GSPT1, IRF2BPL, NOAZFP, OR51I2, MRPL40, BMP1, CST8, BORCS7, RAPH1, ZC2HC1A,
EGLN1, AP1AR, HEPHL1, NDFIP1, TUBGCP2, PFKL, IFFO2, XPO5, CXorf66, SPATA7, ADGRD1, IGF1R, ACAP3, DCSTAMP, COX4I1, ARL16, SACK1G, CA5A, UBE2D3, MRTFA, C2orf69, LRP3, ZBTB42, ADRA2C, SMURF2,
LEO1, NWD2, RAB17, CNOT8, PCDH10, UTP25, DPF1, NKAPL, HDAC9, SELENOK, SBNO1, PCID2, PTGS2, MST1R, CUEDC1, STAP1, DNAJA1, SLC41A2, SH3YL1, UQCC6, CACNG3, WDFY4, CTU1, CD72, MRFAP1,
CRACR2B, LMX1A, VPS13B, KBTBD7, LMF1, FYB1, KCNN4, TUBGCP6, KATNAL1, ZSCAN12, FGG, PIGC, IGFN1, SPOUT1, RBM15, MAGEB18, KRTAP15-1, PTGER3, DMTN, CAB39, KLHL2, CDK2AP2, PRR9, ADRA1D, TOMM22,
PAK6, EIF2S1, RXYLT1, CER1, ERF, TRIAP1, CAMK1G, RGS20, PNISR, SPOP, BORCS6, MAN1A2, KLHL32, USP30, TPRG1, FAM168B, EXD2, CREG2, KIAA1191, EEPD1, AK1, RBBP4, CPNE8, NLGN1, BRK1,
ADRM1, FCF1, DMRTB1, PPM1H, GPR158, DDX55, FBXO21, SMYD3, ADIPOR1, KLHL28, ZBTB7B, DYNC2LI1, CCDC9, C1QTNF2, TMEM151A, ATL1, SLC23A1, ARPP19, GRM6, KLF12, RUFY2, TBP, OSGEP, SAE1, ZDHHC8,
CSNK1G3, CDCA8, NRN1L, ATOH8, PDLIM7, IPO7, GUCD1, PTH1R, RAB33A, SCMH1, ACOT9, EGFL6, HIVEP3, RSPH14, APBB1, RUFY1, RIIAD1, FAM220A, WIPI2, SYCP1, ECHDC1, SKIC8, STRAP, PPP1R37, RAD51C,
VIP, MAK16, ACO2, CELSR3, FAM228B, CSPG5, TRAK2, SLC66A1, HVCN1, WDR12, TOR1AIP2, RGSL1, TMED9, RB1, ANGEL1, CNOT1, GNB1, SSNA1, ARID4A, ETFA, COL19A1, RDM1, DOCK5, PUS7L, ZNF771,
SLC10A3, NLRC3, SIL1, ZCCHC24, RUMY1, C17orf58, PGM2L1, CDKN1A, GRM7, PDE4DIP, ZCCHC3, IL1RAPL1, SNAP29, HYCC2, SEC61B, TMED6, TPRG1L, NME7, ZAN, DPP9, ATP8A1, OXSM, KBTBD12, TMEM60, MPV17,
GGA1, OPCML, NOS3, C5orf34, WDR82, EXT2, PPT2, ZFC3H1, CENPI, RTL6, ACBD5, TMEM168, KPNA4, UNC50, ZNF341, GREB1L, SESN2, ZBTB45, NAF1, ZC3H10, TIMM29, SMPD4, RCN3, LTK, USP27X,
PAPOLB, HOXC12, YRDC, SF3A3, TOP1, SUPT6H, TNKS2, TNFRSF13B, DOLPP1, SNX10, MRGPRX4, SNRNP35, OTULINL, VCF1, GALR3, C8orf74, SPRY4, PALMD, S100A14, KCNQ2, PM20D2, FBH1, SUCLG1, PAK5, NECTIN3,
DDN, RNF38, ENC1, BLM, DPP10, ZNF648, C11orf68, RAB5IF, PAK1IP1, RPRD1A, ZC3H18, MBOAT2, VGLL4, RALGAPB, RAPGEF2, LRRC41, ALDH1A3, CORO1B, FGFR1OP2, PDCD2L, CSRNP3, SLC1A5, PGBD5, YARS2, ART1,
SACK1D, OSBPL2, ADAMTS9, ACAP1, PSMB3, POLR3G, SAR1A, OIP5, SLC1A4, ARHGAP10, DUOXA2, DTX2, TCEAL9, ASB1, PEX26, KHSRP, CCNT1, MRGPRX1, PTPRCAP, INPP5D, OSBPL8, NUP58, FUBP3, PLPP7, TNFRSF19,
BSN, POP1, GPR18, SYCP2, PKNOX2, FAM193A, STAT4, GOLPH3L, PROCR, VMP1, MEOX1, WHR1, SKAP2, COG4, DARS2, LSR, IKZF3, SORL1, FANCI, PHF5A, LOXL3, ARC, FERMT2, GOPC, CRTC1,
CYLD, PSMG3, CMAS, YPEL1, TM4SF5, FXR1, MRPS18C, MXD1, OR1D2, LYRM2, LRCOL1, THAP7, JMJD1C, TMEM63C, PUM2, HOXB6, CACNB1, MCAT, DHH, CCDC90B, EPC2, FBXO11, ZNF25, FUNDC1, ZNF507,
KCNMA1, LINGO2, RTN4RL1, CDH12, INSM1, FAM151B, TAOK1, FXN, FOXC1, VSIG1, PHETA2, PBX1, CCNG2, BDP1, TRAPPC14, EPHX4, THPO, NHERF1, CLEC18B, KLF15, MRPL18, ARID3B, PGC, LRRC73, CBX6,
LAT2, BRD3, CSMD1, PROM2, MAN1B1, KRT24, SNX13, RBBP9, ITGAV, HERC3, MTMR12, SPATA31G1, EVI5, KLF10, MIS12, RHOC, HNRNPUL2, DPYD, RUNDC1, ARHGEF2, SETD2, OGFOD2, EPOP, TREM2, CRYBG1,
PCGF2, HAL, STKLD1, MARCHF9, CTNNA2, SMARCA4, LIPF, AVIL, MOCOS, ZNF292, WDR37, PGRMC2, RPF1, PURG, RAB40B, CHMP2B, CDCA3, ANXA7, C1orf52, RPS2, ANKRD28, YWHAH, TRIM31, LZTFL1, GMEB2,
FAM124A, INSYN1, XPNPEP1, MTARC2, NECAB1, NUP62, SPRYD3, TMEM106B, HMGCLL1, CAMTA2, EIF4E2, GBA2, MMP16, SORBS2, CALHM6, ST3GAL5, DBX2, MATR3, INTU, ANXA1, DR1, SLFN5, GFRA2, DUSP9, CD53,
TOM1L1, TAF2, NR2C2, H2AC15, AGPS, NLN, POLR1G, QRICH1, ITGAX, PCSK9, RGL3, INPP4A, RPS20, SYNPO2L, ASPNAT, KLHL34, WDR26, ZNF280D, CEP89, TAF1D, CHD8, MYLK3, TRMT1L, ATF7IP2, NCAPD2,
WDR17, CPNE5, SEPTIN1, PKD2L2, MFSD11, ARHGAP21, RIPK2, DLGAP1, ZFP36, FKRP, KDM5B, TMEM45A, RGMB, GPR26, TRUB2, DMGDH, RSBN1, STRIP1, TNNC1, TJP1, CDK13, KAT7, UBA1, SMC4, TMEM45B,
GON4L, CSNK2A2, UGT1A6, GIPC2, DPP7, KLK5, ARID5A, LGALSL, GML, MARVELD1, NUDT5, PRAG1, TPD52L2, POP7, TMEM263, UBXN1, CCND1, AP4S1, UBTD2, POLG, CDX1, MARCHF4, POLL, DVL2, HAUS5,
HAUS7, TMEM196, MMP17, TMEM11, DPPA2, PACSIN1, SCN2A, ARF3, LOC102723899, PDHA1, KPNA7, TELO2, PALM2AKAP2, DNAJC4, NUDT22, RIPOR1, POLR3H, FAM171B, SH3BGRL3, NT5E, GPRASP3, IL6, HGS, APBB3, SENP3,
PPP2CA, CCDC169, TBK1, RRM2B, EFHD2, DENR, ARFGAP2, HLX, SEC24C, TXNRD3, JSRP1, TANGO2, PHF12, FBRSL1, DPP8, GYPC, R3HDM1, TMEM106A, WFDC9, SYNE1, DNAJB12, IGFBP6, RGS8, POP5, TFEB,
AKT2, NAA30, RNF214, PTN, PLPPR4, SCNM1, METTL9, BRME1, ELAVL1, MZF1, MED24, PLEKHA5, SVIL, B3GNT7, DFFB, KCNK5, BAK1, PMPCA, CENPM, SMTNL1, RASSF3, ZNF180, LOC102723545, C15orf40, RBM18,
PRRG3, MLLT1, AGL, ZFP37, FBXW5, RHOH, CDKN2A, KDM4B, DAPP1, ASGR2, RNF10, CCDC88A, FSTL4, CACNA1S, RNF144A, CUZD1, MPP4, U2AF2, NET1, GRAP, GADD45B, TRPM5, ARL15, EPB41L2, TTC28,
GDPGP1, SNUPN, SPEG, SLC30A1, LMTK2, PYROXD1, SPG21, TCF20, CDK8, KCNB1, LRFN4, EIF3A, C2CD3, MTHFS, MPP2, EXOC5, NIT1, PPM1G, PTPN14, PCDHB15, CDK7, CCDC154, TTC14, TMT1A, PDZRN3,
ACER3, MMP23B, DIP2B, TIPE2, TMEM240, ABHD2, NEK8, RMP64, SH3PXD2B, TSN, VASH1, DPY19L1, AK9, TAF4, NUDT3, TAF12, METTL25B, SEC61A2, CCNY, CDK9, HAUS1, TPR, KIF22, TBXA2R, ITSN2,
RAD50, PCED1B, PDIA5, SLC25A16, DDX3Y, PPP6R3, PRRC2B, XCL1, CHMP4C, DNTTIP2, RNF217, NIN, SERPINA11, PWWP2A, CDK11A, CPOX, CHRAC1, HOXB1, GMPPA, FBXO41, SLC2A3, P2RY12, SLC9A9, SNX9, ZBTB37,
NAGPA, BTN2A2, IL1RAPL2, TTC19, LTBR, CPLANE1, FADD, CCK, PPEF2, C19orf67, GALNT4, KLC1, NAA20, ROCK2, PPP1R10, DCTN6, DSG3, OR9Q1, SYNGR1, PSIP1, ZSCAN30, ZNF597, PPP1R3G, TAB2, LRRC8D,
C9orf152, AJAP1, GPBP1, CCDC14, TCEA2, CFP, STUM, PSMB2, SF3B1, TNNT3, CCIN, ARRDC2, MTA2, C7orf25, TSPAN11, PCDHA6, LIN37, RASAL3, MSL3, SEC63, CELF5, RPP14, TSLIG2, AIRIM, CALHM2,
PLEKHO2, VPS13A, ABLIM1, SSBP3, ETFBKMT, ULK4, TTC23, FIRRM, PGPEP1L, RASAL2, TM9SF1, RABIF, WSB2, CD300E, DENND4C, PALM3, GPR55, OR2AG1, NTRK2, SIKE1, TLE2, STK26, PLA2G3, NMRAL1, THOP1,
MTFR1L, CLBA1, CSTF2T, TGS1, SAP30BP, PITX1, SLC30A8, VASN, CADM2, FUT4, EPHA3, TREML2, NEURL2, CA11, ZNF43, KLHDC1, HOMER2, TRPC6, ALOXE3, FAM131A, IGFBP4, NRCAM, NIPA2, PRND, ADTRP,
KRT12, KCNB2, RAPGEF5, POLD4, FZD1, FFAR4, CYTL1, CRYGS, ANKRD16, CCNJ, KRT6B, UBE2O, SPATA2L, STK38, TRMT112, WDCP, TGM4, C1QA, ZNF664, TAS1R3, SERPINF2, SCUBE3, MRPL24, GATAD2A, CHCHD4,
EPHB6, SMAD3, SLC35C1, SRGAP3, CASP16P, CRY2, ZNF286A, ROS1, PMM2, TLCD3A, ZFP41, USP36, ATAD5, C9orf40, MVP, GSPT2, NEO1, POMK, PGK1, ANGPT4, GSDMA, SDR9C7, TLR7, GPM6A, USP51,
SYNGR4, BIRC6, NEUROD2, MPHOSPH10, HAO2, HIRA, PRR3, EPHA2, APLN, GPR87, WBP11, PRDM6, C2CD4C, LEMD2, RBM15B, NOL4, PGAP3, NLRP4, MAGI2, UGCG, TAF1, IRX6, PIGN, CRKL, PDE4B,
SH3RF2, KCNQ5, MAEL, USP4, YWHAZ, SELENOW, MAD2L1BP, IFT172, GNB1L, CCDC9B, KCTD13, LDLRAD4, IFT54, CYP2C18, WASF2, LIMCH1

Low expression (368):
TRAPPC3L, GJD3, TRIM59, CYP7A1, MSR1, IL21, FFAR2, GATM, ELAPOR2, WDSUB1, WIF1, LATS2, PNMA8B, ZNF226, GJC3, BCAP31, NGFR, CD79B, CD274, GPR65, TTC12, BTLA, SEMA3B, GALR1, ACRBP,
CALCR, CCDC157, TMC1, SLC40A1, MIS18BP1, DTX3, LSM12, SPATA19, IRF6, LAMP1, LGALS1, ITGB1BP2, ING4, SNAPC5, PEG3, CD3E, SOX10, TSPAN9, PDE6D, LRP5, SAP18, WTIP, SLC34A2, PLAUR, SPTLC2,
BHMT2, FTCD, CACNA2D2, TRPV6, HEPACAM, SPON1, LMO1, BATF, ADRA2B, CHN2, MED9, RNF130, KLKB1, ATP13A5, CNN1, TMPRSS15, ELOVL7, BRCA1, SPMIP9, ARMH3, TSPO, IFNGR2, SPRY1, GNAT1, CORO1C,
POP4, GNG5, EPHB1, SDF2, BBS10, LOC730159, UFL1, DND1, CLEC12A, SEPTIN3, PDE9A, MAP1B, FEZ1, PRRC2C, ELMOD3, PPOX, PLCD4, HNF1A, TEKT4, IL1B, RNF208, LRSAM1, GSDME, BLTP2, ZNF219,
SLC25A17, AGPAT2, DLL1, KANK1, SLCO3A1, GPR101, C1orf162, ALDH5A1, SPMIP10, ALG14, TEAD2, CAST, RAP1GDS1, FLT3LG, ALDOB, LIPT1, PTDSS2, FUNDC2, FGFRL1, DENND2B, COX6B1, SEMA4G, ZDHHC20, SLC44A1, ERICH6,
GRINA, SLAIN1, RPS7, ASTN2, RETREG1, MR1, EPCAM, MBP, RORC, NOD1, TBC1D2B, CYB5R1, FAM234A, IGFBP3, MARF1, DOK7, INTS1, CA14, SLC22A6, BCKDHB, AP1M2, RCC2, SCYL1, AASDHPPT, CDC16,
CYP2J2, SPTLC1, TMEM33, CCP110, DBI, CA1, AP2M1, TPRA1, ATP2C1, DAD1, TEX264, RHPN2, HCRT, CD44, GPRC5B, MPDU1, ATF4, MICU2, PHLDB1, CCNH, MMS19, CCDC85A, SEMA6D, HAGHL, OGDH,
MYBL1, ASTL, PLTP, MVD, ATP6V0B, GLOD4, CRAMP1, DLC1, CERS2, EIF4G2, PACS2, SPATC1L, RGS3, SEPTIN7, CDCA7, NHLRC3, RBM14, SLC24A1, TMEM72, HMCN1, TPH2, HIF1A, TPT1, MRPS22, NDUFS1,
TARBP2, RHOG, SARNP, NAALAD2, PRC1, CASP4, CIDEB, UCKL1, CDC14B, EIF2AK4, PPP1R18, MAST2, GALNT6, CDC42EP1, CRB1, PAQR4, MBTD1, MTSS2, CP, EPS15L1, TSTD1, HSP90B1, PRDX2, C1QTNF6, CPA6,
POPDC3, NEUROD4, DHRS1, BEND7, CALML4, NCOA4, MYH14, NECTIN4, CRISP2, AGA, DENND5A, ARMH4, GAB1, UBE2L3, RIC8A, ESYT1, TACR1, PTGR2, ACSBG1, MPND, RTKN, CDC25A, NEFH, RPL14, GALR2,
ARRDC3, CHRNB2, ZNF280C, MCOLN3, ZNF383, BBS2, PNPO, PEMT, ANK1, PHKG1, KCNA10, AANAT, RAB30, TECR, SLC9A7, CANX, BCLAF1, SLC25A13, CCNK, HTR1B, RERG, EIF2B4, BOP1, TTC34, VEGFD,
IL20RB, LAD1, LMAN2L, AMER1, SLC35E4, DPP6, ERBIN, ETNPPL, DNALI1, VWA1, SLC39A11, AAMDC, SLC4A4, TMLHE, MTX2, MAPK12, PSMB11, SOX11, SLC6A9, TMEM63A, ETFRF1, TLE5, ARMCX1, SLC35G2, ASCC3,
CMTM5, PGLYRP2, HOPX, TRAPPC6B, CCPG1, GHRHR, C18ORF21, CCDC8, RHOBTB3, BAZ2B, MAGED1, FA2H, PTPRB, ACOT8, DUSP11, ZDHHC1, RAB31, GMPR2, CD81, DNAJC3, PALLD, HHATL, HEATR5B, LGALS8, APC,
NHERF2, KIF5B, ODAD2, SLC12A2, EML6, TBX21, GCLC, HDDC2, ARFGEF1, TMEM207, TKFC, CD300LF, PAX8, NUCB1, NEU4, TM9SF2, FBXW2, EPB41L3, SACM1L, NCS1, COX6B2, WFDC2, P4HB, GPRC5A, CD248,
TIMP4, PCSK7, UNC5B, KIF2A, OXT, LMBR1L, TSGA10, CCNA2, TAF9, RPL35A, CROT, ORMDL3, TNFRSF17, PAX3, AIG1, ICOS, F2R, RNF152
